facial ganglion
Danio rerio, FishEnrichr library Phenotype GeneRIF Predicted zscore

Set type: genes predicted for the term from their co-expression with genes already linked to it

Genes (81):
actn3a acvr2ba ajuba akt2 aspm bhlhe22 boc cdh2 cdon cep290 col18a1a col4a5 col4a6 crb1 crim1 ctnna1 dag1 dock1 ephb4a evx2 fbn3 fgfr1a fgfr2 gli2a gli2b
gpc4 gsk3ba hcfc1a igf1ra igf2bp1 irag2 isl2a itgb8 kat6a kmt2a lamb1a lrp5 macf1a meis1b myh10 myh9a myhz2 mylpfa myo18ab myo1b ncapd2 ninl notch3 nr2f1a nr2f2
nr4a2b ntn2 otpb otx2b pals1a pcdh18b pou3f2b ptch2 rab11a rbp3 robo2 rock2a scrib shox six3b smarca4a smarcc1a smyhc1 sox11b sox5 sox9a sptan1 tbx2b tfap2a top2a
top2b uhrf1 vangl2 vsx1 yap1 znf503
